Gene set: KASUMI-1
Species: Homo sapiens
Database: Harmonizome dataset COSMIC Cell Line Gene Mutation Profiles
Description: Human acute myelocytic leukemia cell line; derived from the peripheral blood of a 7-year-old japanese boy with acute myelocytic leukemia in relapse after bone marrow transplantation. (BRENDA Tissue and Enzyme Source Ontology, BTO_0004136)
Set type: cell line
Association: gene-cell line associations by mutation of gene in cell line
Measurement: gene mutation by data aggregation

Genes (503):
A2ML1, ABCA10, ABCA4, ABCA8, ABCC2, ABLIM2, ACACA, ACADS, ACOT4, ACSF3, ACSS3, ADAM2, ADAM29, ADAMTS18, ADCY7, ADGRD1, AFAP1L2, AK8, AKAP13, AKAP5, AKAP9, AKNA, ALDH3A1, ALDH3B2, ALDH8A1,
ALPK2, AMER3, ANGPTL6, ANK3, ANKRD26, ANKRD36, ANLN, ANO3, ANO7, APOB, ARFGEF1, ARHGAP26, ARHGAP5, ARHGAP8, ARMC3, ART4, ASTE1, ASXL1, ATF7, ATP11B, ATP5PB, ATP6V0D2, ATXN3, AUP1, BAHCC1,
BAZ2A, BBS4, BCAN, BCL7A, BCLAF1, BMPR1A, BTAF1, C1GALT1C1, CACNA1C, CACNA1H, CAMK2G, CAMKK1, CAPN3, CCDC148, CCDC157, CCDC158, CCDC61, CCDC87, CD101, CD1D, CD207, CD244, CD46, CDC50B, CDCA8,
CDH23, CDYL, CELSR1, CENPC, CENPN, CEP192, CEP95, CFAP65, CGB1, CHRM1, CLDN11, CNGB1, CNOT6L, CNTN5, CNTNAP5, COCH, COL6A2, COL9A3, COLEC11, COPG2, CORO1A, COX15, CPEB4, CREBBP, CREG2,
CRIM1, CROT, CSF2RB, CSK, CSMD1, CSN2, CT47B1, CTSG, CYB5R2, CYLD, CYP26B1, DCTN4, DEF6, DFFB, DGAT1, DHCR7, DLGAP3, DLST, DMAC2L, DMRT2, DNAH1, DNAH8, DNTTIP2, DOCK3, DOCK9,
DPPA3, DPY19L3, DUSP1, DUXA, DVL3, DYNC1H1, EEA1, EEF1A1, EGFLAM, EIPR1, ELN, EME1, EME2, ENGASE, EPB41L4A, EPHA7, EPHA8, ERMAP, FABP5, FAF1, FAM110A, FAM120B, FAM47C, FAM78A, FASLG,
FASN, FAT4, FBLN5, FBN3, FBXO4, FBXO5, FCGR2B, FCHO2, FEZF1, FGD5, FGFR4, FIP1L1, FKBP5, FMN2, FNTB, FOLR3, FPR1, FRAS1, FRG2C, FRMD6, FRRS1, GALNT7, GATD1, GC, GIMAP5,
GIPC2, GJB5, GLI2, GPR180, GRIN1, GRIN2B, GSTM5, GUCY2D, HARBI1, HHIPL2, HLA-B, HMGXB3, HPSE, HRH4, HRNR, HS6ST1, HSD17B4, HSDL1, HSPA4L, HTR6, IGF1R, IGSF3, IL12RB2, IL13RA1, IL17REL,
IL36G, INTS1, INTS9, IPO11, IRAK4, IRF2BPL, ITCH, ITGA2, ITPR1, ITPR2, ITPR3, JADE2, JUND, KAT6A, KCNA10, KCNA7, KCNJ12, KCNJ14, KCNK16, KHDC1L, KHSRP, KIAA1217, KIF11, KIF1A, KIT,
KLF11, KLHL10, KLRC3, KNL1, KPRP, KRT31, KRTAP10-2, L1TD1, L2HGDH, LAMA2, LAMA4, LETM1, LHX4, LIM2, LIN54, LMAN1L, LMAN2L, LMLN, LOX, LOXHD1, LRATD2, LRRC15, LRRC38, LSM11, LTBP2,
MAML2, MANEAL, MAP7, MAP7D3, MBD6, MCCC2, MCTP1, MED1, MED13L, MEF2A, METTL18, MKNK1, MLXIPL, MMS22L, MORC1, MPO, MRGPRD, MRPL12, MRPL55, MRPS12, MSH5, MTCL2, MUC12, MUC17, MUC3A,
MUC3B, MUC4, MUC5AC, MUC5B, MYEOV, MYH15, MYH4, MYO15A, MYO1D, MYO9A, NACA, NALF1, NBPF12, NCAN, NCAPD3, NCEH1, NCOA1, NDUFS4, NFIB, NFX1, NIBAN3, NKX2-5, NLRP1, NME9, NNMT,
NR1I3, NRROS, NSUN5P2, NT5C2, NT5DC3, NUP205, NUP58, OLAH, OPRL1, OR10G2, OR10H4, OR4N5, OR51E2, OR52E4, OR52E6, OR52N5, OSBPL10, PAM, PARL, PC, PCDHB6, PELO, PHC1, PHRF1, PIF1,
PKD1L2, PKHD1L1, PKN1, PLEC, PLEKHA7, PLIN1, PLXNC1, PMF1, PPARGC1A, PPP1R3A, PRC1, PREP, PRIM1, PROM1, PRR5-ARHGAP8, PRRC2A, PRX, PSAT1, PSG6, PSMB3, PTMA, PTPN18, PTPN3, PTPRO, PVR,
PWP2, PXDN, PYGO1, RAB5C, RABEPK, RALGAPA1, RANGAP1, RAX2, RBM28, RECK, RELB, RELN, RER1, RETSAT, RGPD3, RGS3, RHEBL1, RINL, RIPOR1, RNF157, ROBO1, ROBO4, RPE65, RTL6, RTTN,
RYR2, S100PBP, SCARF2, SCN1B, SCN8A, SCYL3, SDF2L1, SEMA6A, SEPTIN9, SHANK3, SHISAL1, SIPA1, SLC15A2, SLC16A1, SLC18A1, SLC25A23, SLC2A11, SLC40A1, SLC43A1, SLC4A2, SMPD3, SMTN, SNCAIP, SNRNP200, SNTG2,
SNX17, SORCS1, SORCS3, SPAG9, SPATA31D1, SPATA31D4, SPTA1, SQLE, SRMS, SRSF12, STEAP1, STIM1, STXBP5L, SUN5, SUPT6H, SYCP2, SYNE3, SYT15, TAF4B, TBCD, TBL2, TCF3, TCP11, TDRD6, TENM4,
TGM4, THADA, TIMCC, TLR9, TMEM68, TMPRSS4, TMTC4, TNRC6C, TP53, TPD52L1, TPO, TPTE2, TRAF3, TRERF1, TRIB3, TRIM49C, TRIM5, TRIM50, TRIP11, TRMT2A, TTC14, TTC28, TTC3, TTF2, TTN,
TUBAL3, TUBGCP6, TYK2, UBAP2L, UBOX5, UBR4, UEVLD, ULK4, UNC5D, USP13, VARS1, VIPR1, VPS11, VPS13D, VWF, WASHC4, WDR3, WDR33, WDTC1, WNK2, WWC2, XKR3, XPOT, YIF1B, YIPF7,
YPEL2, ZBTB21, ZDBF2, ZFAT, ZFYVE28, ZFYVE9, ZMYM6, ZNF148, ZNF155, ZNF181, ZNF232, ZNF236, ZNF280D, ZNF345, ZNF407, ZNF423, ZNF451, ZNF585B, ZNF618, ZNF665, ZNF691, ZNF786, ZNF808, ZNF83, ZNF860,
ZNF91, ZNF92, ZSCAN1
